RNA5SP145 (Homo sapiens): relations recorded in curated interaction databases

RNA5SP145 interacts with TRIM25 (BioGRID) [PMID 29117863].